# Thap4 (THAP domain containing 4)

Organism: Mus musculus
Source: DoRothEA, low-confidence levels D and E
Confidence scale: A (highest, curated) to E (lowest, predicted from motifs or co-expression)

Confidence E, positive mode of regulation (1138):
Znrf1, Traf7, Rtraf, Wdr5, Ndufb4, Coxfa4, Rtl8b, Ifi211, Lamtor2, Pex14, Zfp598, Ube2q1, Sergef, Tmem53, Dpm2, Atp6v0c, Uqcrb, Rnf7, Snrpd2, Evi5l, Abcf3, Stk25, Smim12, Mif, Bap1,
Pih1d1, Dynlrb1, Hscb, Mrpl54, Thap11, Eif1, Zfp219, Pigt, Ppp4c, Txndc17, Uqcrc1, Ciz1, Mpnd, Rps19bp1, Chmp1a, Shfl, Ndufaf3, Med11, Rps16, Eif5a, Fam174c, Lsm10, Mndal, Tigd5, Jtb,
Mrps18b, Tssc4, Scaf1, Gpkow, Drg1, Gnl1, Aven, Rpl22, Pcbd1, Polr2c, Chchd4, Smarcb1, Tmem250, Psmd8, Commd5, Akr1b1, Rnf167, Myg1, Tmem109, Pop4, Dnttip1, Elp5, Ndufs6, Hgs, Ddx49,
Farsa, Gnb1l, Fbxw4, Rpl4, Necab3, Mrps21, Spindoc, Lrrc47, Pet117, Commd1b, Adprs, Mcrip1, Banf1, Pdcd2l, Hint1, Rp9, Atp5pb, Prpf6, Sfxn4, Mrpl37, Atp5mk, Gmpr2, Tcof1, Bud13, Pkn1,
Polr2j, Macrod1, Isca2, Rps8, Maf1, Naca, Ube2r2, Dnaja3, Mrps12, Hmces, Snap47, Med16, Grhpr, Rpl23, Tsg101, Ppp6r1, Ndufa12, Dcun1d5, Isoc2b, Tmem161a, Uba1, Bcl7b, Mepce, Grk6, Lrwd1,
Rpl8, Cdk5, Nabp2, Zfp524, Ranbp3, Lsm2, Phb2, Clptm1, Romo1, Mpv17l2, Zfp768, Stub1, Mrps7, Hint2, Nfkbib, Ndufa2, Pelp1, Rnf126, Cluh, Zmat5, 2310061I04Rik, Eral1, Rpp38, Psma5, Med15,
Ppp2r2d, Eif3k, Cops9, Agap3, Tmem258, Gnb2, Top1mt, Tollip, Dhps, Psmd4, Prkcz, Lcmt1, D8Ertd738e, Rps3, 2300009A05Rik, Bag6, Ldhb, Rps14, Prpf31, Chmp4b, Tmem14c, Exosc7, Mlst8, Rps18, Fbxo2,
Sumo3, Tcf3, Rps27a, Slx9, Ppp2r1a, Poldip2, Tbc1d10b, Blvrb, Ccdc86, Extl3, Coa6, Arl8a, Ssu72, Tmem203, Atp6v0b, Hras, Aldoart2, Fbxo31, Ndufs8, Mad1l1, Prkar1b, Chchd10, Nsfl1c, Ubqln4, Mrpl55,
Cyc1, Gtpbp6, Fance, Psmc3, Ubox5, Ssrp1, Slc25a23, Abt1, Wbp2, Gstp1, Psmb1, Snx17, Gpank1, Zfp553, Slc25a39, Wipi2, Tsen34, Uqcrh, Samd10, Mrpl22, Ints5, Mad2l2, Bloc1s4, Mrpl10, Mrpl45,
Tmem223, Cuedc2, Rpl31, Pusl1, Hmox2, Dctn2, Armh3, Mea1, Vdac1, Syngr2, Zc3h3, Phldb3, Aip, Fbxo6, Rpl35a, Chchd6, Exoc3, Atp6v1f, Ints15, Capns1, Cenpb, Atg4d, Higd2a, Nomo1, Prcc,
Ifi204, Med10, Ubac2, Ndufb6, Sac3d1, Ssr2, Sap18, Gadd45gip1, Ctu2, Pym1, Rps19, Bloc1s3, Tcea2, Ndufs7, Kars1, Plekhm2, Echs1, Ergic3, Rhog, R3hcc1, Pinx1, Cox5b-ps, Stx5a, Ndufb10, Lamtor5,
Serf2, Rtf2, Mrpl12, Mapk3, Ddx41, Med9, Coa8, Psmd3, Pdap1, Ess2, Ctsd, Slc10a3, Ndufb5, Ints1, Polr3k, Eif3d, Tomm34, Psmg2, Arpc4, Coa4, Dguok, Mrps9, Hmg20b, Rps17, Hadha,
Pgap6, Cited4, Rbm42, Lsm3, Trpt1, Irf2bp1, Pin1rt1, Tmub1, Rnf113a1, Fam89b, Tbcb, Ndufs3, Tex264, Kctd21, Psmb4, Ubtd1, Nubp2, Ogdh, Sod1, Sf3b2, Atp6v1h, Usp39, Brms1, Ddrgk1, Ube2m,
Bnip1, Dnajc1, Mrpl9, Aldoart1, Clta, AI837181, Stk11, Arl2, Mrps5, Scap, Akip1, Sgta, Cisd3, Tsr3, Bax, Sharpin, Rabggta, Alkbh7, Keap1, Flii, Tomm22, Mon1a, Mrps24, Gss, Psmg3,
Dnajc30, Rps15, Arfip2, Emc4, Mypop, Nedd8, Bckdk, Gstp2, Nme2, Csnk2a2, AU015836, Tada3, mt-Nd4, Edf1, Uqcr11, Ube2i, Ncbp2as2, Rbm15b, Jmjd8, Pex16, Hsf1, Ndufb11b, Map1s, Psma7, Alkbh5,
Rrp1, Igbp1, Iah1, Commd1, Rpl28, Psmb7, Vac14, Peli3, Atg9a, Rpl34, Ruvbl2, Rpl18a, Med19, Zfp865, Cnppd1, Dpm3, Rnh1, B4galt2, Ccdc106, Brk1, Abcb7, Ccdc124, Mzt2, Slirp, Rps2,
Ppm1g, Rps28, Bod1, Prdx2, Atf4, Mrpl16, Nans, Deaf1, Mrpl43, Rpl29, Txnl4a, Bud31, Eri3, Flad1, Mrpl15, Tmem129, Timm17b, Ogfod3, Wdr24, Gsto1, Sdf4, Borcs6, Cant1, Sap18b, Map2k2,
Arfgap2, Ppp1r14b, Cox6b1, Zbtb7a, Ambra1, Rnf181, Ccm2, Arpc1a, Gpx4, Elavl1, Psmd13, Micos13, Dynlt1c, Mlx, Ilrun, Fbxl15, Rps13, Cptp, Atg101, Phf5a, Mapre3, Eif6, Surf2, Prelid1, Btf3,
Dhrs11, B9d2, Pgam1, Mul1, Snf8, Timm29, Ndufa6, Pfdn6, Gfer, Pop7, Elof1, Srp68, Zbtb45, Uqcc5, Wrnip1, Atad3a, Scand1, Cdk16, Map7d1, Mpi, Mtch1, Vps18, Ptpmt1, Tmem115, Lsm6,
Mrpl57, Ssna1, Twf2, Fbl, Cox6c, Ndufv1, Mif4gd, Rps5, Trappc1, Rtcb, Clpp, Snapin, Kif1c, Sult1b1, Polr2e, Bola3, Dlx5, 6820408C15Rik, Znhit2, Lrr1, Dmtn, Lrfn3, Supt4a, Ppp5c, Ctnnbl1,
Psenen, Ppp1r26, Ppp1r37, Rita1, Urod, Cox7a2l, Polr2g, Psmd9, H2ax, Psmb6, Cox4i1, Surf1, Eif3b, Psme1, Mrps15, Mlf2, Stk16, Rps9, Tpgs1, Snrpc, Ndufaf2, Pi4k2a, Creb3, Fam32a, Rps6,
Hmga1, Dynlt1a, Emc6, Chchd3, Ndufb1, Mrps18a, Mrpl51, Malsu1, Fau, Fktn, Znhit1, Tmem120a, Cinp, Sqstm1, Epn1, Cdc34, Ndufa1, Yipf1, Zfpl1, Znrd2, Uqcr10, Zfp628, Rab11fip5, Alg3, Gtf3a,
Txn2, Arf1, Cct7, Araf, Sf3b5, Eif3h, Stoml2, Rtl8c, Psmf1, Dedd2, Nutf2-ps1, Ap3d1, Rpl18, Ubac1, Tbc1d22a, Dctpp1, Ppp2r5d, Ubl4a, Hsd17b10, Rfng, Bad, Timm10, Htra2, Rabep2, Tcf25,
Mrps11, Nenf, Znhit3, Strn4, Npm3, Aldoa, Rpl13, Mesp1, 2510039O18Rik, Sdha, Daxx, Glrx5, Yipf3, Spryd3, Tsfm, Rpl12, Lypla2, Polrmt, Rps25, Ndufb2, Smdt1, Nt5c, Ptpa, Cuta, Ankrd54,
Aurkaip1, Zfp777, Nutf2, Coprs, Nhp2, Tbrg4, Dctn3, Yju2, Ifi205, Slbp, Tusc1, Eif3f, Fibp, Sart1, Ahcy, Cox7c, Lsm4, Ddx54, Wfs1, Dda1, Med27, Pmpcb, Paox, Pold2, Crat,
Vps72, Emc8, Hspbp1, Chchd5, Sdhaf1, Flot2, Dmwd, Dynlt1f, Tmem11, Spg21, Xrcc1, Mpg, Nr2c2ap, Tomm40, Igsf8, Lamtor4, Pfdn1, Slc52a2, Dnajc8, Endog, Taco1, Ndufb3, Ruvbl1, Dmac1, Noc2l,
Rnf121, Foxp4, Tbl3, Taf12, Atp5f1c, Cox7b, Eif3i, Gtf2a2, Cdipt, E2f4, Wiz, Nudc, Snrpf, Dmac2, Rpl21, Otub1, Ndufb9, Snrnp25, Pqbp1, Slc2a8, Snrpd3, Cops7a, Ndufs4, Rnps1, Nr2f6,
C030006K11Rik, Cox5b, Supt5, Fkbp8, Uxt, Sae1, Rpl35, Grcc10, Mrm3, Ece2, Mrps34, Tbc1d25, Rilpl1, Slc25a3, Bcap31, Psmb5, Ufc1, Rpl38, Atox1, Tkt, Ciao2b, Pet100, Ccnq, Urm1, Map3k10,
Aprt, Tom1, Sf3b6, Rce1, Sco2, Eci1, Smpd1, Rpl19, Mrpl39, Trmt112, Nfkbil1, Uba52, Mrpl28, Pcif1, Psmb3, Yipf2, Pfkl, Ndufa13, Smim1, Scyl1, Dnaja2, Plekhj1, Slc25a5, Git1, Imp4,
Atp5mf, Tmem186, Pes1, Elob, Snta1, Nt5c3b, Dynlt1b, Ccdc12, Tomm7, Thap3, Ubl7, Rabl6, Parl, Mrpl4, Mrpl2, Tusc2, Mdh2, Coa3, Esrra, Spata2, Lrrc73, D17H6S53E, Cops6, Dgcr6, Ccdc22,
Timm50, Snx12, Nosip, Coasy, Dtnbp1, Rhbdd2, Pradc1, Eefsec, Snrpn, Dnajb12, Noa1, Arpc5l, Prdx5, Ap2s1, Dapk3, Slc35a4, Clptm1l, Fxr2, Ndufb7, Trmt61a, Elac2, Kdelr1, Adrm1, Timm44, Ddt,
Trappc3, Pfdn2, Rpl14, Pef1, Manbal, Exog, Pemt, Rnpepl1, Fam3a, Cpsf4, Dap3, Cc2d1a, Zfp428, Rnf113a2, Sirt2, Ube2d2a, Cox8a, Slc35e4, Tpra1, Mplkip, Fundc2, Gtf3c5, Mrpl36, Sorbs3, Rnf10,
Rab11b, Senp3, Repin1, Ech1, C1qtnf4, Xab2, Wdr83os, Cnih4, Lrp10, Dgat1, Slc25a11, Vps4a, Tnip1, Pde6d, Rcc1l, Lage3, Mcrs1, Hacl2, Zmynd19, Chmp2a, Ube2j2, Smim26, Puf60, Chtf8, Atp5mg,
Cyth2, Chid1, Atp5pf, Trappc2l, Rab1b, Atp5pd, Polr2l, Tfpt, Chpf, Dnpep, Cd320, Mrps26, Pomgnt2, Mrpl11, Bola1, Thap7, Bri3, Tmem127, Ap2m1, Atp5f1e, Acot8, Cdip1, Bsg, Ndufv3, Mettl5,
Pmpca, Tbca, Xrcc6, Rpusd3, Ndufb11, Hdac11, Rtl8a, Prmt1, Foxk2, Rpl11, Vps25, Zfp787, Pole4, Mpst, Apeh, Hax1, Rnf25, Sdhaf2, Zcchc17, Rps21, Atp13a2, Pnkd, 2310022A10Rik, Tmem205, Ubb,
Lrpap1, C1qbp, Cd2bp2, Gipc1, Mrps17, Ap2a1, Vps28, Timm23, Nubp1, Vps51, Ppp1ca, Tufm, Ercc1, Klc2, Sf3a2, Ndufa3, Mrpl21, Pkm, Isoc2a, Atp5f1d, Dcxr, Pwwp2b, Zfp653, Zfp282, Mrpl58,
Lonp1, Axin1, Slc25a1, Spag7, Dohh, Scamp2, Stard10, Ndufc1, Gtf2f2, Ngrn, Ndufa10, Nop10, Mettl26, Babam2, Uqcrfs1, Rpl37, St6galnac6, Ntmt1, Ost4, Ciao3, Hebp1, Slc25a38, Mrps2, Samm50, Mrpl24,
Eif3g, Cib1, Eif2b2, Mrpl40, Mark4, Hdgf, Rabac1, Gabarap, Aatf, Noc4l, Mospd3, Smg5, Rexo4, Cox6a1, Dus1l, Thra, Oaz1, Tmem101, Maz, Trim8, Actr1b, Oxa1l, Actr1a, Raly, Snapc2,
Dvl1, Aamp, Park7, Stx4a, Nob1, Bhlhe40, Tesk1, Nop53, Nckipsd, Dnajc5, Thop1, Mrps30, Ltap1, Bop1, Tmem39b, Psmc5, Ptpn23, Nit1, Ndufa8, Tprg1l, Ndufs5, Trmt2a, Ptdss2, Pheta1, Micos10,
Atp5mj, Tma7, Bag1, Lrrc41, Cltb, Fbxw5, Myl6b, Mcat, Hddc3, Gtf2e2, Ube2l3, Rpl6, Hebp2, Cdc42ep1, Gtf2ird1, Chmp6, Actr3b, Mrpl27, Carm1, Comt, Gpi1, Cks1b, Map2k5, Nrbp1, Mfn2,
Timm22, Anp32b, Ric8a, Sgf29, Mtln, Cradd, Zer1, Rpl32, Prkcsh, Lrrc42, Atraid, Rragc, Mmab, Rpusd1, Mrpl34, Zfp358, Tmem147, Mrpl20, Mbd3, Rpl3, Tmed1, Ptges2, Hmga1b, Snrpa, Eef1d,
Polr2i, Sdf2, Chchd2, Fam234a, Ube2s, Gtf2f1, Immt, Emc3, Idh3g, Idh3b, Klhdc3, Tmem183a, Rplp2, Gsk3a, Trim28, H2az1, Nr1h2, Adck2, Arf5, Cox14, Cope, Dhx30, Nsun5, Uqcc3, Pex39,
Arl3, Naa38, Mgat4b, Scamp3, Pin1, Miip, Pacsin3, Rack1, Bfar, Entrep3, Mrpl17, Pithd1, Use1, Pdrg1, Cyb5r1, Fh1, Cdc34b, Rangap1, Rnf5, Timm8b, Hagh, Ecsit, Ndufab1, Naxe, Timm13,
Dhrs4, Abhd12, Cwc15, Zfp672, Leng1, Atp6v0d1, Lamtor1, Atp5po, Eef2, Mcrip2, Dexi, Pgls, Zfp622, Slc25a26, Mrpl52, Pmvk, Acox3, Csnk2b, Ubxn1, Atp5me, Gng5, Mien1, Mrpl49, Nelfe, BC003965,
Zfp579, Gps1, Snu13, Exosc5, Atp5mc3, Akt1s1, Nelfb, Retreg2, Fbxw9, Imp3, Rpl36, Ubxn6, Phf23, Babam1, Fis1, Hdhd5, St3gal3, Rad23a, Ptdss1, Mvb12a, Garin5a, Mrpl14, Trir, Abhd8, Exosc4,
Uck1, Fbrsl1, Get3, Wdr46, Drap1, Ncaph2, Sigmar1, Bud23, Ctdnep1, Fam222b, Vdac2, Rpl24, Tmem222
